# incisor mesenchyme

Organism: Mus musculus
Source: Alliance of Genome Resources curated wild-type expression
Aspect: anatomical structure

Genes expressed here (55):
- Abcg2 (ATP binding cassette subfamily G member 2 (Junior blood group)): (TS24, immunohistochemistry) PMID:21073982; (TS22, immunohistochemistry) PMID:21073982; 1 more
- Ano3 (anoctamin 3): (TS21, RNA in situ) PMID:19059364
- Axin2 (axin 2): (TS21, knock-in reporter) PMID:19653310
- Bmi1 (Bmi1 proto-oncogene, polycomb ring finger): (TS22, immunohistochemistry) PMID:21073982; (TS21, immunohistochemistry) PMID:21073982
- Bmp4 (bone morphogenetic protein 4): (TS22, RNA in situ) PMID:19141669
- Cdh2 (cadherin 2): (TS27, immunohistochemistry) PMID:34957547
- Dlx2 (distal-less homeobox 2): (TS21, RNA in situ) PMID:7893603
- Dlx3 (distal-less homeobox 3): (TS24, RNA in situ) PMID:7893603; (TS28, immunohistochemistry) PMID:37213079
- Dmp1 (dentin matrix protein 1): (TS27, immunohistochemistry) PMID:37213079
- Dspp (dentin sialophosphoprotein): (TS27, immunohistochemistry) PMID:37213079
- Ercc3 (excision repair cross-complementing rodent repair deficiency, complementation group 3): (TS24, RNA in situ) PMID:23239958; (TS22, RNA in situ) PMID:23239958
- Evc2 (EvC ciliary complex subunit 2): (TS24, RNA in situ) PMID:23239958
- Fgf3 (fibroblast growth factor 3): (TS24, RNA in situ) PMID:12489159
- Foxf1 (forkhead box F1): (TS24, RNA in situ) PMID:9486531; (TS21, RNA in situ) PMID:9486531
- Fst (follistatin): (TS21, RNA in situ) PMID:23684768
- Gdnf (glial cell line derived neurotrophic factor): (TS22, RNA in situ) PMID:8808409
- Gli1 (GLI-Kruppel family member GLI1): (TS22, RNA in situ) PMID:19394325; (TS23, RNA in situ) PMID:19394325; 1 more
- Gli2 (GLI-Kruppel family member GLI2): (TS22, RNA in situ) PMID:9655803
- Hand2 (heart and neural crest derivatives expressed 2): (TS23, RNA in situ) PMID:12729557
- Has2 (hyaluronan synthase 2): (TS21, RNA in situ) PMID:27289075
- Inhba (inhibin beta-A): (TS27, RNA in situ) PMID:23684768; (TS24, RNA in situ) PMID:23684768; 1 more
- Itga6 (integrin alpha 6): (TS22, immunohistochemistry) PMID:11669375
- Itgb1 (integrin beta 1 (fibronectin receptor beta)): (TS25, immunohistochemistry) PMID:23722005
- Lgr6 (leucine-rich repeat-containing G protein-coupled receptor 6): (TS26, RNA in situ) PMID:24616052
- Map2k1 (mitogen-activated protein kinase kinase 1): (TS24, RNA in situ) PMID:23239958
- Mdm2 (MDM2 proto-oncogene): (TS28, immunohistochemistry) PMID:37213079
- Mir148a (microRNA 148a): (TS21, RNA in situ) PMID:22753148
- Mir193a (microRNA 193a): (TS21, RNA in situ) PMID:22753148
- Mir203 (microRNA 203): (TS21, RNA in situ) PMID:22753148
- Mir218-1 (microRNA 218-1): (TS21, RNA in situ) PMID:22753148
- Mir218-2 (microRNA 218-2): (TS21, RNA in situ) PMID:22753148
- Mir23b (microRNA 23b): (TS21, RNA in situ) PMID:22753148
- Mir363 (microRNA 363): (TS21, RNA in situ) PMID:22753148
- Mir378a (microRNA 378a): (TS21, RNA in situ) PMID:22753148
- Mir98 (microRNA 98): (TS21, RNA in situ) PMID:22753148
- Pcna (proliferating cell nuclear antigen): (TS28, immunohistochemistry) PMID:23713787
- Pou5f1 (POU domain, class 5, transcription factor 1): (TS24, immunohistochemistry) PMID:21073982; (TS26, immunohistochemistry) PMID:21073982; 1 more
- Prrx2 (paired related homeobox 2): (TS23, RNA in situ) PMID:9403116
- Ptch1 (patched 1): (TS23, RNA in situ) PMID:19394325; (TS22, RNA in situ) PMID:19394325; 1 more
- Rb1 (RB transcriptional corepressor 1): (TS27, RNA in situ) PMID:22300525
- Rps6ka2 (ribosomal protein S6 kinase A2): (TS24, RNA in situ) PMID:24416220
- Rps6ka3 (ribosomal protein S6 kinase A3): (TS26, RNA in situ) PMID:24416220
- Rps6ka6 (ribosomal protein S6 kinase A6): (TS26, RNA in situ) PMID:24416220; (TS24, RNA in situ) PMID:24416220
- Rspo4 (R-spondin 4): (TS26, RNA in situ) PMID:24616052
- Runx2 (runt related transcription factor 2): (TS27, RNA in situ) PMID:22300525
- Sdc4 (syndecan 4): (TS28, immunohistochemistry) PMID:25174688
- Sema3a (sema domain, immunoglobulin domain (Ig), short basic domain, secreted, (semaphorin) 3A): (TS21, RNA in situ) PMID:21793640
- Sostdc1 (sclerostin domain containing 1): (TS22, RNA in situ) PMID:19141669
- Sox2 (SRY (sex determining region Y)-box 2): (TS21, RNA in situ) PMID:22835638; (TS21, immunohistochemistry) PMID:22835638; 6 more
- Sox9 (SRY (sex determining region Y)-box 9): (TS28, immunohistochemistry) PMID:28687932; (TS27, immunohistochemistry) PMID:28687932; 7 more
- Stub1 (STIP1 homology and U-Box containing protein 1): (TS27, immunohistochemistry) PMID:37213079; (TS28, immunohistochemistry) PMID:37213079; 1 more
- Tgfbr1 (transforming growth factor, beta receptor I): (TS23, immunohistochemistry) PMID:18572160
- Tgfbr2 (transforming growth factor, beta receptor II): (TS23, RNA in situ) PMID:8541216
- Tnfsf11 (tumor necrosis factor (ligand) superfamily, member 11): (TS28, RT-PCR) PMID:17878071
- Yap1 (yes-associated protein 1): (TS21, immunohistochemistry) PMID:21073982

Further genes annotated to more specific terms (105):
Acp5, Ahr, Aimp1, Aldh1a1, Aldh1a2, Aldh1a3, Ano6, Appl2, Arnt, Ascl5, Bcl11b, Bmp6, Bmp7, Bmpr1a, Bmpr1b, Cdk4, Chrd, Col5a1, Crabp1, Crabp2, Dact1, Dact3, Dkk1, Dkk2, Dkk3,
Dlx5, Dlx6, Eaf2, Egr1, Eif3i, Enpp2, Fam20c, Fbln1, Fgf10, Fgf9, Fgfr1, Foxj1, Fxn, Gnrhr, Grem1, Gtf2i, Gtf2ird1, Hey1, Hey2, Hspg2, Hyal2, Ibsp, Il11ra1, Il11ra2, Itga4,
Kctd1, Kif4, Kit, Lef1, Lrp4, Ltbp3, Mir143, Mir145a, Mmp11, Mmp9, Msx1, Msx2, Notch1, Notch2, Numb, Orai1, Pax9, Pcdhga12, Pou2f1, Pou3f1, Prkar1a, Prnp, Ptn, Reln, Rps6ka1,
Rspo2, Sack1h, Satb2, Sdc1, Sdc2, Sdc3, Six1, Slc26a2, Smad1, Smad5, Smad9, Smoc2, Sost, Sp6, Spry4, Tcf7, Tfap2a, Tfap2b, Tgfb1, Timp1, Timp2, Traf4, Wnt10a, Wnt11, Wnt4,
Wnt5a, Wnt5b, Wnt6, Xbp1, Yeats4

Identifier: EMAPA:32894
Parent terms: part of incisor; part of tooth mesenchyme
Child terms with annotated genes: lower jaw incisor mesenchyme (85); upper jaw incisor mesenchyme (34); incisor dental papilla (92)
